Organism: Homo sapiens
Source: Harmonizome dataset DisGeNET Gene-Disease Associations
Set type: disease
Association: gene-disease associations curated from genetic association studies
Measurement: genetic association by data aggregation from genome-wide association and other genetic association studies

Genes (12):
- CEACAM5 (CEA cell adhesion molecule 5)
- CRTC3 (CREB regulated transcription coactivator 3)
- KIT (KIT proto-oncogene, receptor tyrosine kinase)
- NAPSA (napsin A aspartic peptidase)
- MAML2 (mastermind like transcriptional coactivator 2)
- EGFR (epidermal growth factor receptor)
- POU5F1 (POU class 5 homeobox 1)
- VIM (vimentin)
- CRTC1 (CREB regulated transcription coactivator 1)
- PAX8 (paired box 8)
- MME (membrane metalloendopeptidase)
- EWSR1 (EWS RNA binding protein 1)

Gene set: Acrospiroma
Link: https://www.disgenet.org/browser/0/1/0/C2718092
